Organism: Sus scrofa
Source: Gene Ontology annotations
Aspect: molecular function
Evidence codes: IBA biological aspect of ancestor; IEA electronic annotation; ISS sequence or structural similarity

Genes annotated directly (3):
- FABP2: enables, IBA; IEA
- FABP4: enables, ISS; IEA
- PRR7 (proline rich 7, synaptic): enables, IEA

Genes annotated directly: enables, IBA (4):
A0A287B9U4 A0A8W4FH83 FABP3 LOC145303668

Further genes annotated to more specific terms (4):
GPR31, TMEM175, PPARD, ALOX5AP

GO term: long-chain fatty acid binding
Binding to a long-chain fatty acid. A long-chain fatty acid has an aliphatic tail containing 13 to 22 carbons.
Identifier: GO:0036041
Synonyms: long chain fatty acid binding
Parent terms: is a fatty acid binding
Child terms with annotated genes: icosatetraenoic acid binding (3); linoleic acid binding (1)
